Organism: Homo sapiens
Source: Harmonizome dataset Pathway Commons Protein-Protein Interactions
Set type: interacting protein
Association: protein-protein associations from low-throughput or high-throughput protein-protein interaction data
Measurement: association by data aggregation

Genes (21):
- MUC6 (mucin 6, oligomeric mucus/gel-forming (gene/pseudogene))
- MUC2 (mucin 2, oligomeric mucus/gel-forming)
- MUC3A (mucin 3A, cell surface associated)
- UBC (ubiquitin C)
- MUC20 (mucin 20, cell surface associated)
- MUC4 (mucin 4, cell surface associated)
- MUC15 (mucin 15, cell surface associated)
- MUC21 (mucin 21, cell surface associated)
- MPP3 (MAGUK p55 scaffold protein 3)
- MUC1 (mucin 1, cell surface associated)
- MUC12 (mucin 12, cell surface associated)
- MUC16 (mucin 16, cell surface associated)
- MUC5AC (mucin 5AC, oligomeric mucus/gel-forming)
- MUC7 (mucin 7, secreted)
- MUC19 (mucin 19, oligomeric (gene/pseudogene))
- NRF1 (nuclear respiratory factor 1)
- MUC13 (mucin 13, cell surface associated)
- MUC5B (mucin 5B, oligomeric mucus/gel-forming)
- MUC3B (mucin 3B, cell surface associated)
- MUCL1 (mucin like 1)
- MUC17 (mucin 17, cell surface associated)

Set: B3GNTL1
UDP-GlcNAc:betaGal beta-1,3-N-acetylglucosaminyltransferase-like 1.  (NCBI Entrez Gene Database, 146712)
Link: http://www.ncbi.nlm.nih.gov/gene/146712
